# TG(20:4(8Z,11Z,14Z,17Z)/20:5(5Z,8Z,11Z,14Z,17Z)/o-18:0)

Organism: Homo sapiens
Source: Harmonizome dataset HMDB Metabolites of Enzymes
Set type: metabolite
Association: protein-metabolite associations by manual literature curation
Measurement: association by literature curation

Genes (34):
- P4HB (prolyl 4-hydroxylase subunit beta)
- PNPLA3 (patatin like domain 3, 1-acylglycerol-3-phosphate O-acyltransferase)
- APOE (apolipoprotein E)
- MOGAT2 (monoacylglycerol O-acyltransferase 2)
- SLC27A1 (solute carrier family 27 member 1)
- CES1 (carboxylesterase 1)
- CD36 (CD36 molecule (CD36 blood group))
- MOGAT3 (monoacylglycerol O-acyltransferase 3)
- APOA5 (apolipoprotein A5)
- MOGAT1 (monoacylglycerol O-acyltransferase 1)
- MGLL (monoglyceride lipase)
- LIPA (lipase A, lysosomal acid type)
- LIPC (lipase C, hepatic type)
- DGAT1 (diacylglycerol O-acyltransferase 1)
- LIPE (lipase E, hormone sensitive type)
- CPT2 (carnitine palmitoyltransferase 2)
- APOB (apolipoprotein B)
- MTTP (microsomal triglyceride transfer protein)
- APOA1 (apolipoprotein A1)
- PNLIPRP2 (pancreatic lipase related protein 2 (gene/pseudogene))
- CPT1A (carnitine palmitoyltransferase 1A)
- LIPG (lipase G, endothelial type)
- CEL (carboxyl ester lipase)
- PLB1 (phospholipase B1)
- APOC3 (apolipoprotein C3)
- PNLIPRP1 (pancreatic lipase related protein 1)
- PNLIP (pancreatic lipase)
- PNPLA4 (patatin like domain 4, phospholipase and triacylglycerol lipase)
- CPT1B (carnitine palmitoyltransferase 1B)
- CETP (cholesteryl ester transfer protein)
- LPL (lipoprotein lipase)
- APOA4 (apolipoprotein A4)
- DGAT2 (diacylglycerol O-acyltransferase 2)
- LIPF (lipase F, gastric type)

Link: http://www.hmdb.ca/metabolites/HMDB55670
